Organism: Candida parapsilosis CDC317
Source: Gene Ontology annotations
Aspect: biological process
Evidence codes: IEA electronic annotation

Genes annotated directly: acts upstream of or within, IEA (55):
APL2, APL4, APL5, APM1, APM4, APS3, CHC1, CPAR2_105900, CPAR2_106230, CPAR2_107390, CPAR2_109700, CPAR2_208280, CPAR2_208730, CPAR2_210900, CPAR2_211540, CPAR2_212290, CPAR2_302920, CPAR2_400430, CPAR2_400550, CPAR2_402850, CPAR2_403530, CPAR2_501200, CPAR2_503180, CPAR2_603580, CPAR2_700320,
CPAR2_802900, CPAR2_803070, CPAR2_805310, CPAR2_808530, CRM1, GGA2, MTR10, NMD5, PEP12, PEP8, PGA63, SAR1, SEC15, SEC21, SEC23, SEC24, SEC26, SEC27, SEC34, SRP101, SSO2, TLG2, TOM20, TOM22, USO1,
VPS16, VPS17, VPS35, VPS41, VTI1

Further genes annotated to more specific terms (23):
- APE2 (metallo-aminopeptidase)
- CPAR2_100630 (ESCRT-II subunit protein)
- CPAR2_201100 (uncharacterized protein)
- CPAR2_202380 (uncharacterized protein)
- CPAR2_203120 (uncharacterized protein)
- CPAR2_302670 (karyopherin alpha)
- CPAR2_303960 (E2 ubiquitin-conjugating protein)
- CPAR2_702120 (uncharacterized protein)
- ENT3 (Ent3p)
- HSE1 (ESCRT-0 subunit protein)
- KIP2 (Kip2p)
- LKH1 (bifunctional aminopeptidase/epoxide hydrolase)
- PEX7 (Pex7p)
- RSP5 (NEDD4 family E3 ubiquitin-protein ligase)
- SNF7 (ESCRT-III subunit protein)
- VPS2 (ESCRT-III subunit protein)
- VPS20 (ESCRT-III subunit protein)
- VPS22 (ESCRT-II subunit protein)
- VPS24 (ESCRT-III subunit protein)
- VPS27 (ESCRT-0 subunit protein)
- VPS28 (ESCRT-I subunit protein)
- VPS36 (ESCRT-II subunit protein)
- VPS4 (AAA family ATPase)

GO term: intracellular protein transport
The directed movement of proteins in a cell, including the movement of proteins between specific compartments or structures within a cell, such as organelles of a eukaryotic cell.
Identifier: GO:0006886
Parent terms: is a protein transport; is a intracellular transport; part of intracellular protein localization
Child terms with annotated genes: protein import into nucleus (3); protein targeting to vacuole (7); protein transport to vacuole involved in ubiquitin-dependent protein catabolic process via the multivesicular body sorting pathway (11); intracellular protein transmembrane transport (1); protein transport along microtubule (2); endosome to plasma membrane protein transport (4)
